Organism: Escherichia coli K-12
Source: Gene Ontology annotations
Aspect: molecular function
Evidence codes: IDA direct assay

Genes annotated directly (1):
- clsB (cardiolipin synthase B): enables, IDA PMID:10634942

GO term: D-type glycerophospholipase activity
A glycerophospholipase activity that cleaves the second phosphodiester bond between the phosphate and phospholipid, releasing a phosphatidic acid.
Identifier: GO:0004630
Synonyms: D-type phospholipase activity; phospholipase D activity
Parent terms: is a glycerophospholipase activity; is a phosphoric diester hydrolase activity
